# rivastigmine

Organism: Homo sapiens
Source: Harmonizome dataset CTD Gene-Chemical Interactions
Set type: chemical
Association: gene-chemical associations by manual literature curation
Measurement: association by literature curation

Genes (8):
ACHE CES1 CHRNA4 BCHE ACE CHRNB2 HSF1 CES2

Link: http://ctdbase.org/detail.go?type=chem&acc=C072506
